establishment of cell polarity
Candida tropicalis MYA-3404, Gene Ontology annotations

The specification and formation of anisotropic intracellular organization or cell growth patterns.

Identifier: GO:0030010
Synonyms: cell polarization
Parent terms: is a establishment or maintenance of cell polarity
Child terms with annotated genes: cellular bud site selection (10); establishment of spindle orientation (2)
Aspect: biological process
Evidence codes: IEA electronic annotation

Genes annotated directly: acts upstream of or within, IEA (6):
CDC24, CDC42, WAL1, RHO3, BUD6, SEC3

Further genes annotated to more specific terms (12):
BNI1, BUD2, CHT3, CRZ1, CTRG_02518, INT1, MYO5, NIP100, RAX2, RSR1, SEC15, SPA2
